PD128066
Homo sapiens, Probes & Drugs

Targets (6):
- BRD9 (bromodomain containing 9): biochemical pActivity 5.24
- BRD4 (bromodomain containing 4): biochemical pActivity 5.05
- CECR2 (CECR2 histone acetyl-lysine reader): biochemical pActivity 5.92
- TAF1L (TATA-box binding protein associated factor 1 like): biochemical pActivity 8.3
- TAF1 (TATA-box binding protein associated factor 1): biochemical pActivity 7.7; cellular pActivity 6.73
- TAF11 (TATA-box binding protein associated factor 11): biochemical pActivity 9.0
